Organism: Homo sapiens
Source: miEAA, miRPathDB GO Biological process mature

microRNAs (64):
- hsa-miR-125a-5p
- hsa-miR-9-5p
- hsa-miR-135a-5p
- hsa-miR-29b-3p
- hsa-miR-181c-5p
- hsa-miR-21-5p
- hsa-miR-27a-5p
- hsa-miR-429
- hsa-miR-148a-3p
- hsa-miR-206
- hsa-miR-4750-3p
- hsa-miR-448
- hsa-miR-342-5p
- hsa-miR-34a-5p
- hsa-miR-452-5p
- hsa-miR-320c
- hsa-miR-133b
- hsa-miR-155-5p
- hsa-miR-34c-3p
- hsa-miR-182-5p
- hsa-miR-30c-5p
- hsa-miR-9-3p
- hsa-miR-2277-5p
- hsa-miR-27a-3p
- hsa-miR-574-3p
- hsa-miR-16-1-3p
- hsa-miR-144-3p
- hsa-miR-145-5p
- hsa-miR-138-5p
- hsa-miR-22-3p
- hsa-miR-146a-5p
- hsa-miR-30a-5p
- hsa-miR-96-5p
- hsa-miR-126-3p
- hsa-miR-422a
- hsa-miR-494-3p
- hsa-miR-124-3p
- hsa-miR-200c-3p
- hsa-miR-133a-3p
- hsa-miR-125b-5p
- hsa-miR-33a-5p
- hsa-miR-27b-3p
- hsa-miR-153-3p
- hsa-miR-181b-5p
- hsa-miR-101-3p
- hsa-miR-18a-5p
- hsa-miR-34a-3p
- hsa-miR-30a-3p
- hsa-miR-200b-3p
- hsa-miR-4256
- hsa-miR-221-3p
- hsa-miR-141-3p
- hsa-miR-203a-3p
- hsa-miR-1181
- hsa-miR-29a-3p
- hsa-miR-34c-5p
- hsa-miR-126-5p
- hsa-miR-26a-5p
- hsa-miR-223-3p
- hsa-miR-181a-5p
- hsa-miR-449a
- hsa-miR-205-5p
- hsa-miR-451a
- hsa-miR-143-3p

microRNA set: response to steroid hormone
